Organism: Homo sapiens
Source: DisGeNET, all sources
Class: Finding

Score 0.1 to 0.3 (116):
- BUB1 (BUB1 mitotic checkpoint serine/threonine kinase)
- BUB1B (BUB1 mitotic checkpoint serine/threonine kinase B)
- ERCC8 (ERCC excision repair 8, CSA ubiquitin ligase complex subunit)
- DHCR7 (7-dehydrocholesterol reductase)
- ERCC1 (ERCC excision repair 1, endonuclease non-catalytic subunit)
- ERCC2 (ERCC excision repair 2, TFIIH core complex helicase subunit)
- ERCC5 (ERCC excision repair 5, endonuclease)
- ERCC6 (ERCC excision repair 6, chromatin remodeling factor)
- FKTN (fukutin)
- FGFR1 (fibroblast growth factor receptor 1)
- FGFR3 (fibroblast growth factor receptor 3)
- FOXG1 (forkhead box G1)
- GJA1 (gap junction protein alpha 1)
- GLI3 (GLI family zinc finger 3)
- HRAS (HRas proto-oncogene, GTPase)
- HSD17B4 (hydroxysteroid 17-beta dehydrogenase 4)
- KRAS (KRas proto-oncogene, GTPase)
- LETM1 (leucine zipper and EF-hand containing transmembrane protein 1)
- MECP2 (methyl-CpG binding protein 2)
- KMT2A (lysine methyltransferase 2A)
- MT-CO1 (mitochondrially encoded cytochrome c oxidase I)
- MT-CO2 (mitochondrially encoded cytochrome c oxidase II)
- MT-CO3 (mitochondrially encoded cytochrome c oxidase III)
- MT-ND1 (mitochondrially encoded NADH dehydrogenase 1)
- MT-ND4 (mitochondrially encoded NADH dehydrogenase 4)
- MT-ND5 (mitochondrially encoded NADH dehydrogenase 5)
- MT-ND6 (mitochondrially encoded NADH dehydrogenase 6)
- MT-TE (mitochondrially encoded tRNA glutamic acid)
- MT-TF (mitochondrially encoded tRNA phenylalanine)
- MT-TH (mitochondrially encoded tRNA histidine)
- MT-TK (mitochondrially encoded tRNA lysine)
- MT-TL1 (mitochondrially encoded tRNA leucine 1 (UUA/G))
- MT-TQ (mitochondrially encoded tRNA glutamine)
- MT-TS1 (mitochondrially encoded tRNA serine 1 (UCN))
- MT-TS2 (mitochondrially encoded tRNA serine 2 (AGU/C))
- MT-TW (mitochondrially encoded tRNA tryptophan)
- MYO7A (myosin VIIA)
- NAGA (alpha-N-acetylgalactosaminidase)
- NDP (norrin cystine knot growth factor NDP)
- NRAS (NRAS proto-oncogene, GTPase)
- OTX2 (orthodenticle homeobox 2)
- PIK3CA (phosphatidylinositol-4,5-bisphosphate 3-kinase catalytic subunit alpha)
- PRRX1 (paired related homeobox 1)
- RAD21 (RAD21 cohesin complex component)
- DPF2 (double PHD fingers 2)
- RPS6KA3 (ribosomal protein S6 kinase A3)
- SMARCA4 (SWI/SNF related BAF chromatin remodeling complex subunit ATPase 4)
- SMARCB1 (SWI/SNF related BAF chromatin remodeling complex subunit B1)
- SMARCC2 (SWI/SNF related BAF chromatin remodeling complex subunit C2)
- SMARCE1 (SWI/SNF related BAF chromatin remodeling complex subunit E1)
- SOX2 (SRY-box transcription factor 2)
- SOX3 (SRY-box transcription factor 3)
- SOX4 (SRY-box transcription factor 4)
- SOX11 (SRY-box transcription factor 11)
- CDKL5 (cyclin dependent kinase like 5)
- STXBP1 (syntaxin binding protein 1)
- USH2A (usherin)
- VHL (von Hippel-Lindau tumor suppressor)
- NSD2 (nuclear receptor binding SET domain protein 2)
- NELFA (negative elongation factor complex member A)
- ALMS1 (ALMS1 centrosome and basal body associated protein)
- SMC1A (structural maintenance of chromosomes 1A)
- ARID1A (AT-rich interaction domain 1A)
- HESX1 (HESX homeobox 1)
- AP1S2 (adaptor related protein complex 1 subunit sigma 2)
- HERC2 (HECT and RLD domain containing E3 ubiquitin protein ligase 2)
- SMC3 (structural maintenance of chromosomes 3)
- BUB3 (BUB3 mitotic checkpoint protein)
- LARGE1 (LARGE xylosyl- and glucuronyltransferase 1)
- TRIP13 (thyroid hormone receptor interactor 13)
- GABBR2 (gamma-aminobutyric acid type B receptor subunit 2)
- ZNF592 (zinc finger protein 592)
- CEP57 (centrosomal protein 57)
- SEMA3E (semaphorin 3E)
- WASHC5 (WASH complex subunit 5)
- ARNT2 (aryl hydrocarbon receptor nuclear translocator 2)
- USH1C (USH1 protein network component harmonin)
- TUBB4A (tubulin beta 4A class IVa)
- SLC9A6 (solute carrier family 9 member A6)
- CIB2 (calcium and integrin binding family member 2)
- POMT1 (protein O-mannosyltransferase 1)
- PLK4 (polo like kinase 4)
- NTNG1 (netrin G1)
- AGTPBP1 (ATP/GTP binding carboxypeptidase 1)
- RPGRIP1L (RPGRIP1 like)
- NIPBL (NIPBL cohesin loading factor)
- WHRN (whirlin)
- TUBGCP4 (tubulin gamma complex component 4)
- GPKOW (G-patch domain and KOW motifs)
- CCDC22 (CCC complex scaffolding subunit CCDC22)
- GMPPB (GDP-mannose pyrophosphorylase B)
- POMT2 (protein O-mannosyltransferase 2)
- SUFU (SUFU negative regulator of hedgehog signaling)
- SETD5 (SET domain containing 5)
- POMGNT1 (protein O-linked mannose N-acetylglucosaminyltransferase 1 (beta 1,2-))
- CHD7 (chromodomain helicase DNA binding protein 7)
- HDAC8 (histone deacetylase 8)
- INPP5E (inositol polyphosphate-5-phosphatase E)
- ARID1B (AT-rich interaction domain 1B)
- CC2D2A (coiled-coil and C2 domain containing 2A)
- CDH23 (cadherin related 23)
- PCDH15 (protocadherin related 15)
- FKRP (fukutin related protein)
- L2HGDH (L-2-hydroxyglutarate dehydrogenase)
- PDZD7 (PDZ domain containing 7)
- ADGRV1 (adhesion G protein-coupled receptor V1)
- WDR73 (WD repeat domain 73)
- TUBGCP6 (tubulin gamma complex component 6)
- TMEM67 (transmembrane protein 67)
- USH1G (USH1 protein network component sans)
- PROKR2 (prokineticin receptor 2)
- B3GALNT2 (beta-1,3-N-acetylgalactosaminyltransferase 2)
- ARID2 (AT-rich interaction domain 2)
- SAMD9L (sterile alpha motif domain containing 9 like)
- KIF7 (kinesin family member 7)
- MYMK (myomaker, myoblast fusion factor)

Disease: Aplasia/Hypoplasia of the cerebellum
UMLS: C3279222
